# membrane organization

Organism: Drosophila melanogaster
Source: Gene Ontology annotations
Aspect: biological process
Further genes annotated only to more specific terms: 322
Evidence codes: IBA biological aspect of ancestor; IDA direct assay; IEA electronic annotation; IEP expression pattern; IMP mutant phenotype; ISS sequence or structural similarity; NAS non-traceable author statement; TAS traceable author statement

A process which results in the assembly, arrangement of constituent parts, or disassembly of a membrane. A membrane is a double layer of lipid molecules that encloses all cells, and, in eukaryotes, many organelles; may be a single or double lipid bilayer; also includes associated proteins.

Genes annotated directly (13):
- klar (klarsicht): involved in, IMP PMID:12526813
- Synd (Syndapin): involved in, IDA PMID:23926047
- IRSp53 (Insulin receptor substrate 53 kDa): involved in, ISS
- hry (hairy): involved in, TAS PMID:12593813
- hkb (huckebein): involved in, IMP PMID:12526813
- nwk (nervous wreck): involved in, IMP PMID:23761074; IBA; IEA
- Mtp (Microsomal triacylglycerol transfer protein): involved in, IEA
- EndoB (Endophilin B): involved in, IMP PMID:24401369; IBA
- grh (grainy head): involved in, TAS PMID:12593813
- rib (ribbon): involved in, TAS PMID:12593813
- fbl (fumble): involved in, IEP PMID:11238410
- crb (crumbs): involved in, IMP PMID:12526813
- slam (slow as molasses): involved in, NAS PMID:12386932

Genes annotated directly: involved in, IBA (7):
- CG12964 (uncharacterized protein)
- CG13728 (uncharacterized protein)
- EndoA (Endophilin A)
- Kr-h2 (Kruppel homolog 2)
- mim (missing-in-metastasis)
- Sar1 (Secretion-associated Ras-related 1)
- TORIP (Torsin interacting protein)

Identifier: GO:0061024
Synonyms: cellular membrane organisation; cellular membrane organization; membrane organisation
Parent terms: is a cellular component organization
Child terms with annotated genes: postsynaptic membrane organization (12); vesicle budding from membrane (18); nuclear envelope organization (23); mitochondrial membrane organization (63); plasma membrane organization (44); membrane addition at site of cytokinesis (1); membrane invagination (30); membrane disassembly (4); membrane raft organization (1); T-tubule organization (11); neuronal ion channel clustering (2); synaptic vesicle membrane organization (12); protein insertion into membrane (42); membrane fusion (64); midbody abscission (4); membrane assembly (16); nuclear membrane organization (19); membrane fission (27); endoplasmic reticulum membrane organization (10); regulation of membrane lipid distribution (25); presynaptic membrane organization (9); lysosomal membrane organization (2); membrane tubulation (2); membrane bending (7); trans-Golgi network membrane organization (3); intermembrane lipid transfer (29)
